GO term: G protein-coupled serotonin receptor activity
Species: Rattus norvegicus
Database: Gene Ontology annotations
Description: Combining with the biogenic amine serotonin and transmitting the signal across the membrane by activating an associated G-protein. Serotonin (5-hydroxytryptamine) is a neurotransmitter and hormone found in vertebrates and invertebrates.
Identifier: GO:0004993
Synonyms: 5-HT receptor; 5-hydroxytryptamine receptor; G protein coupled serotonin receptor activity; G-protein coupled serotonin receptor activity
Parent terms: is a G protein-coupled amine receptor activity
Child terms with annotated genes: Gi/o-coupled serotonin receptor activity (6); Gq/11-coupled serotonin receptor activity (3)
Aspect: molecular function
Evidence codes: IBA biological aspect of ancestor; IDA direct assay; IEA electronic annotation; IMP mutant phenotype; ISO sequence orthology; ISS sequence or structural similarity

Genes annotated directly (14):
- Htr2a (5-hydroxytryptamine receptor 2A): enables, IEA; IBA; ISO
- Htr5b (5-hydroxytryptamine (serotonin) receptor 5B): enables, IEA; IBA; ISO
- Htr1d (5-hydroxytryptamine receptor 1D): enables, IEA; ISS; IBA; ISO
- Htr5a (5-hydroxytryptamine receptor 5A): enables, IMP PMID:7682702; IEA; IBA; ISO
- Htr2b (5-hydroxytryptamine receptor 2B): enables, IEA; ISS; IBA; ISO
- Htr1b (5-hydroxytryptamine receptor 1B): enables, IDA PMID:15328035; IEA; IBA; ISO
- Htr7 (5-hydroxytryptamine receptor 7): enables, IDA PMID:8394362; IEA; IBA; ISO
- Htr1a (5-hydroxytryptamine receptor 1A): enables, IMP PMID:12149253; IDA PMID:8271204; IEA; IBA; 1 more
- Drd1 (dopamine receptor D1): enables, IBA
- Htr1f (5-hydroxytryptamine receptor 1F): enables, IEA; ISS; IBA; ISO
- Htr2c (5-hydroxytryptamine receptor 2C): enables, IMP PMID:15663485; IEA; IBA; ISO
- Htr6 (5-hydroxytryptamine receptor 6): enables, IDA PMID:7680751; IEA; IBA; ISO
- Htr4 (5-hydroxytryptamine receptor 4): enables, IMP PMID:10220570; IMP PMID:7796807; IEA; ISS; 2 more
- Drd4 (dopamine receptor D4): enables, IBA
